Organism: Homo sapiens
Source: miEAA, miRTarBase mature

microRNAs (91):
hsa-miR-139-5p hsa-miR-92b-5p hsa-miR-339-5p hsa-miR-1827 hsa-miR-3614-5p hsa-miR-6779-5p hsa-miR-6732-3p hsa-miR-3680-3p hsa-miR-30c-2-3p hsa-miR-6739-3p hsa-miR-1273h-5p hsa-miR-4273 hsa-miR-383-3p hsa-miR-590-3p hsa-miR-3122 hsa-miR-4736 hsa-miR-190a-3p hsa-miR-561-3p hsa-miR-6808-5p hsa-miR-4728-5p hsa-miR-10a-5p hsa-miR-129-5p hsa-miR-450b-5p hsa-miR-6893-5p hsa-miR-224-5p
hsa-miR-758-5p hsa-miR-448 hsa-miR-6089 hsa-miR-4421 hsa-miR-6864-3p hsa-miR-450a-1-3p hsa-miR-6818-3p hsa-miR-6883-5p hsa-miR-6513-5p hsa-miR-8081 hsa-miR-8055 hsa-miR-507 hsa-miR-142-3p hsa-miR-584-5p hsa-miR-30c-1-3p hsa-miR-5011-5p hsa-miR-5699-3p hsa-miR-3613-3p hsa-miR-6895-3p hsa-miR-3913-5p hsa-miR-3689b-3p hsa-miR-6849-3p hsa-miR-410-3p hsa-miR-219a-1-3p hsa-miR-940
hsa-miR-4768-3p hsa-miR-548c-3p hsa-miR-6716-5p hsa-miR-4433a-3p hsa-miR-3672 hsa-miR-218-2-3p hsa-miR-4506 hsa-miR-7106-5p hsa-miR-1277-5p hsa-miR-6500-3p hsa-miR-3165 hsa-miR-3163 hsa-miR-4684-5p hsa-miR-889-3p hsa-miR-3689c hsa-miR-4677-5p hsa-miR-3665 hsa-miR-377-5p hsa-miR-6788-5p hsa-miR-10b-5p hsa-miR-4786-5p hsa-miR-4668-5p hsa-miR-7156-5p hsa-miR-6799-5p hsa-miR-769-5p
hsa-miR-556-3p hsa-miR-153-3p hsa-miR-6882-5p hsa-miR-30b-3p hsa-miR-487a-5p hsa-miR-6780a-5p hsa-miR-302a-5p hsa-miR-571 hsa-miR-593-3p hsa-miR-487b-5p hsa-miR-6785-5p hsa-miR-557 hsa-miR-149-3p hsa-miR-887-5p hsa-miR-6504-3p hsa-miR-3689a-3p

microRNA set: USP6NL
